Organism: Xenopus laevis
Source: Gene Ontology annotations
Aspect: molecular function
Evidence codes: IEA electronic annotation

Genes annotated directly: enables, IEA (4):
il17ra.S, il17rc.L, il17re.L, il17re.S

GO term: interleukin-17 receptor activity
Combining with any member of the interleukin-17 family of cytokines and transmitting the signal from one side of the membrane to the other to initiate a change in cell activity.
Identifier: GO:0030368
Synonyms: IL-17 receptor activity; IL-17R
Parent terms: is a cytokine receptor activity
